lung cell differentiation
Mus musculus, Gene Ontology annotations

The process in which relatively unspecialized cells, e.g. embryonic or regenerative cells, acquire specialized structural and/or functional features of a mature cell found in the lung. Differentiation includes the processes involved in commitment of a cell to a specific fate.

Identifier: GO:0060479
Synonyms: pulmonary cell differentiation
Parent terms: is a cell differentiation; part of lung development
Child terms with annotated genes: lung epithelial cell differentiation (32)
Aspect: biological process
Evidence codes: IMP mutant phenotype

Genes annotated directly (1):
- Ctnnb1 (catenin beta 1): acts upstream of or within, IMP (occurs in lung) PMID:19805295

Further genes annotated to more specific terms (32):
Foxa2, Thrb, Sox9, Klf2, Ncor2, Foxp1, Grhl2, Foxa1, Lta4h, Ascl1, Aimp2, Col6a1, Fndc3b, Rbpj, Creb1, Spdef, Igf1, Sav1, Nfib, Tmem38b, Agr2, Ppp3r1, Gata6, Yap1, Cmtm6,
Thra, Wfdc2, Rbbp9, Nkx2-1, Fgf10, Hoxa5, Foxp4
